Organism: Drosophila melanogaster
Source: Gene Ontology annotations
Aspect: molecular function
Evidence codes: IBA biological aspect of ancestor; IDA direct assay; IEA electronic annotation; TAS traceable author statement

Genes annotated directly (2):
- GluProRS (Glutamyl-prolyl-tRNA synthetase): enables, IDA PMID:1756734; TAS PMID:26761199; IEA
- GluRS-m (Glutamyl-tRNA synthetase, mitochondrial): enables, TAS PMID:26761199; IEA; IBA

GO term: glutamate-tRNA ligase activity
Catalysis of the reaction: ATP + L-glutamate + tRNA(Glu) = AMP + diphosphate + L-glutamyl-tRNA(Glu).
Identifier: GO:0004818
Synonyms: glutamyl-tRNA synthetase activity
Parent terms: is a aminoacyl-tRNA ligase activity
